GO term: calcium/calmodulin-dependent protein kinase activity
Species: Drosophila melanogaster
Database: Gene Ontology annotations
Description: Calmodulin-dependent catalysis of the reactions: ATP + a protein serine = ADP + protein serine phosphate; and ATP + a protein threonine = ADP + protein threonine phosphate. This activity require the presence of calcium-bound calmodulin.
Identifier: GO:0004683
Synonyms: Ca2+/CaM-dependent kinase activity; calcium- and calmodulin-dependent protein kinase activity; calmodulin regulated protein kinase activity; calmodulin-dependent protein kinase activity
Parent terms: is a protein serine/threonine kinase activity
Child terms with annotated genes: phosphorylase kinase activity (1)
Aspect: molecular function
Evidence codes: IBA biological aspect of ancestor; IDA direct assay; IEA electronic annotation; ISS sequence or structural similarity; TAS traceable author statement

Genes annotated directly (9):
- CaMKI (Calcium/calmodulin-dependent protein kinase I): enables, IEA; IBA; ISS PMID:9813038
- CaMKII (Calcium/calmodulin-dependent protein kinase II): enables, IDA PMID:1910789; IEA; IBA
- CASK (CASK): enables, IEA
- CG17528 (uncharacterized protein): enables, IBA
- CG17698 (uncharacterized protein): enables, IEA
- Lk6 (Lk6 kinase): enables, IBA
- MAPk-Ak2 (MAP kinase activated protein-kinase-2): enables, IBA
- PKD (Protein Kinase D): enables, TAS PMID:31142547; IEA
- Strn-Mlck (Stretchin-Mlck): enables, IDA PMID:9077439; IEA

Further genes annotated to more specific terms (1):
PhKgamma
